Organism: Homo sapiens
Source: miEAA, MNDR precursor

microRNAs (396):
hsa-let-7a-3, hsa-let-7e, hsa-let-7f-1, hsa-let-7f-2, hsa-mir-103a-1, hsa-mir-103a-2, hsa-mir-103b-1, hsa-mir-103b-2, hsa-mir-105-1, hsa-mir-105-2, hsa-mir-10a, hsa-mir-10b, hsa-mir-1179, hsa-mir-1180, hsa-mir-1181, hsa-mir-1183, hsa-mir-1184-1, hsa-mir-1202, hsa-mir-1207, hsa-mir-1224, hsa-mir-1227, hsa-mir-1228, hsa-mir-1229, hsa-mir-1231, hsa-mir-1233-1,
hsa-mir-1233-2, hsa-mir-1234, hsa-mir-1236, hsa-mir-124-2, hsa-mir-124-3, hsa-mir-1245a, hsa-mir-1245b, hsa-mir-1246, hsa-mir-1247, hsa-mir-1249, hsa-mir-1258, hsa-mir-125a, hsa-mir-1260a, hsa-mir-1266, hsa-mir-1271, hsa-mir-1273c, hsa-mir-1275, hsa-mir-128-2, hsa-mir-1285-1, hsa-mir-1285-2, hsa-mir-1286, hsa-mir-1287, hsa-mir-129-1, hsa-mir-129-2, hsa-mir-1290,
hsa-mir-1293, hsa-mir-1297, hsa-mir-1299, hsa-mir-1302-1, hsa-mir-1302-2, hsa-mir-1302-3, hsa-mir-1302-4, hsa-mir-1302-5, hsa-mir-1302-6, hsa-mir-1302-7, hsa-mir-1302-8, hsa-mir-1303, hsa-mir-1305, hsa-mir-1322, hsa-mir-1323, hsa-mir-134, hsa-mir-135a-1, hsa-mir-135a-2, hsa-mir-136, hsa-mir-137, hsa-mir-138-1, hsa-mir-138-2, hsa-mir-139, hsa-mir-140, hsa-mir-142,
hsa-mir-144, hsa-mir-1469, hsa-mir-1471, hsa-mir-147b, hsa-mir-148b, hsa-mir-150, hsa-mir-151a, hsa-mir-154, hsa-mir-155, hsa-mir-181c, hsa-mir-1827, hsa-mir-183, hsa-mir-186, hsa-mir-187, hsa-mir-188, hsa-mir-18a, hsa-mir-18b, hsa-mir-1909, hsa-mir-190a, hsa-mir-190b, hsa-mir-1915, hsa-mir-192, hsa-mir-196a-2, hsa-mir-197, hsa-mir-1972-1,
hsa-mir-199b, hsa-mir-19a, hsa-mir-19b-2, hsa-mir-202, hsa-mir-203a, hsa-mir-208a, hsa-mir-208b, hsa-mir-20b, hsa-mir-210, hsa-mir-211, hsa-mir-212, hsa-mir-214, hsa-mir-215, hsa-mir-216a, hsa-mir-216b, hsa-mir-217, hsa-mir-223, hsa-mir-2355, hsa-mir-23a, hsa-mir-24-2, hsa-mir-28, hsa-mir-2861, hsa-mir-297, hsa-mir-298, hsa-mir-299,
hsa-mir-29c, hsa-mir-300, hsa-mir-302a, hsa-mir-302b, hsa-mir-302c, hsa-mir-302d, hsa-mir-302e, hsa-mir-302f, hsa-mir-30a, hsa-mir-30b, hsa-mir-30e, hsa-mir-3130-1, hsa-mir-3130-2, hsa-mir-3148, hsa-mir-3151, hsa-mir-3163, hsa-mir-3179-1, hsa-mir-3179-2, hsa-mir-3179-3, hsa-mir-3186, hsa-mir-3196, hsa-mir-320b-1, hsa-mir-320b-2, hsa-mir-320c-1, hsa-mir-320c-2,
hsa-mir-320d-1, hsa-mir-320d-2, hsa-mir-320e, hsa-mir-323a, hsa-mir-323b, hsa-mir-324, hsa-mir-325, hsa-mir-328, hsa-mir-329-1, hsa-mir-329-2, hsa-mir-331, hsa-mir-337, hsa-mir-338, hsa-mir-339, hsa-mir-33a, hsa-mir-33b, hsa-mir-342, hsa-mir-345, hsa-mir-34b, hsa-mir-361, hsa-mir-362, hsa-mir-363, hsa-mir-365a, hsa-mir-365b, hsa-mir-367,
hsa-mir-369, hsa-mir-371a, hsa-mir-372, hsa-mir-374a, hsa-mir-374b, hsa-mir-376a-1, hsa-mir-376a-2, hsa-mir-376b, hsa-mir-376c, hsa-mir-377, hsa-mir-379, hsa-mir-381, hsa-mir-382, hsa-mir-383, hsa-mir-384, hsa-mir-3940, hsa-mir-410, hsa-mir-411, hsa-mir-422a, hsa-mir-423, hsa-mir-424, hsa-mir-425, hsa-mir-4257, hsa-mir-429, hsa-mir-4306,
hsa-mir-431, hsa-mir-432, hsa-mir-433, hsa-mir-448, hsa-mir-449b, hsa-mir-449c, hsa-mir-450a-1, hsa-mir-450a-2, hsa-mir-450b, hsa-mir-451a, hsa-mir-451b, hsa-mir-454, hsa-mir-455, hsa-mir-483, hsa-mir-485, hsa-mir-486-1, hsa-mir-487a, hsa-mir-487b, hsa-mir-489, hsa-mir-490, hsa-mir-492, hsa-mir-493, hsa-mir-494, hsa-mir-495, hsa-mir-497,
hsa-mir-499a, hsa-mir-499b, hsa-mir-500a, hsa-mir-500b, hsa-mir-501, hsa-mir-502, hsa-mir-504, hsa-mir-505, hsa-mir-506, hsa-mir-507, hsa-mir-508, hsa-mir-509-1, hsa-mir-509-2, hsa-mir-509-3, hsa-mir-510, hsa-mir-512-1, hsa-mir-512-2, hsa-mir-513a-2, hsa-mir-513b, hsa-mir-513c, hsa-mir-514a-1, hsa-mir-514a-2, hsa-mir-514a-3, hsa-mir-515-1, hsa-mir-515-2,
hsa-mir-516a-1, hsa-mir-516a-2, hsa-mir-516b-1, hsa-mir-516b-2, hsa-mir-517a, hsa-mir-517c, hsa-mir-518a-1, hsa-mir-518a-2, hsa-mir-518b, hsa-mir-518c, hsa-mir-518e, hsa-mir-518f, hsa-mir-519a-1, hsa-mir-519a-2, hsa-mir-519b, hsa-mir-519c, hsa-mir-519e, hsa-mir-520a, hsa-mir-520b, hsa-mir-520d, hsa-mir-520e, hsa-mir-520f, hsa-mir-520g, hsa-mir-522, hsa-mir-523,
hsa-mir-524, hsa-mir-525, hsa-mir-526a-1, hsa-mir-526a-2, hsa-mir-526b, hsa-mir-532, hsa-mir-542, hsa-mir-544a, hsa-mir-544b, hsa-mir-545, hsa-mir-548a-1, hsa-mir-548a-2, hsa-mir-548a-3, hsa-mir-548b, hsa-mir-548c, hsa-mir-548d-1, hsa-mir-548d-2, hsa-mir-550a-1, hsa-mir-550a-2, hsa-mir-550a-3, hsa-mir-550b-1, hsa-mir-550b-2, hsa-mir-551a, hsa-mir-552, hsa-mir-557,
hsa-mir-561, hsa-mir-564, hsa-mir-567, hsa-mir-569, hsa-mir-570, hsa-mir-571, hsa-mir-572, hsa-mir-575, hsa-mir-577, hsa-mir-582, hsa-mir-583, hsa-mir-584, hsa-mir-589, hsa-mir-590, hsa-mir-591, hsa-mir-592, hsa-mir-593, hsa-mir-595, hsa-mir-596, hsa-mir-598, hsa-mir-599, hsa-mir-600, hsa-mir-601, hsa-mir-602, hsa-mir-603,
hsa-mir-605, hsa-mir-608, hsa-mir-610, hsa-mir-611, hsa-mir-612, hsa-mir-614, hsa-mir-615, hsa-mir-617, hsa-mir-619, hsa-mir-621, hsa-mir-622, hsa-mir-624, hsa-mir-625, hsa-mir-627, hsa-mir-628, hsa-mir-630, hsa-mir-632, hsa-mir-633, hsa-mir-635, hsa-mir-636, hsa-mir-637, hsa-mir-638, hsa-mir-640, hsa-mir-641, hsa-mir-646,
hsa-mir-648, hsa-mir-650, hsa-mir-652, hsa-mir-654, hsa-mir-655, hsa-mir-657, hsa-mir-658, hsa-mir-659, hsa-mir-660, hsa-mir-661, hsa-mir-662, hsa-mir-663a, hsa-mir-663b, hsa-mir-664a, hsa-mir-668, hsa-mir-671, hsa-mir-675, hsa-mir-7-1, hsa-mir-7-2, hsa-mir-7-3, hsa-mir-708, hsa-mir-711, hsa-mir-718, hsa-mir-744, hsa-mir-758,
hsa-mir-760, hsa-mir-766, hsa-mir-767, hsa-mir-769, hsa-mir-873, hsa-mir-874, hsa-mir-885, hsa-mir-9-1, hsa-mir-9-2, hsa-mir-9-3, hsa-mir-922, hsa-mir-92b, hsa-mir-93, hsa-mir-933, hsa-mir-935, hsa-mir-938, hsa-mir-941-1, hsa-mir-941-3, hsa-mir-941-4, hsa-mir-942, hsa-mir-944

microRNA set: Prostatic Neoplasms
